Organism: Bos taurus
Source: Gene Ontology annotations
Aspect: biological process
Evidence codes: IEA electronic annotation

Genes annotated directly (1):
- SP1 (Sp1 transcription factor): involved in, IEA

GO term: positive regulation of hydrogen sulfide biosynthetic process
Any process that activates or increases the frequency, rate or extent of hydrogen sulfide biosynthetic process.
Identifier: GO:1904828
Synonyms: positive regulation of hydrogen sulfide anabolism; positive regulation of hydrogen sulfide biosynthesis; positive regulation of hydrogen sulfide formation; positive regulation of hydrogen sulfide synthesis; positive regulation of hydrogen sulphide biosynthesis; positive regulation of hydrogen sulphide biosynthetic process
Parent terms: is a positive regulation of biosynthetic process; is a regulation of hydrogen sulfide biosynthetic process
Regulates: positively regulates hydrogen sulfide biosynthetic process
